Set: TG(22:5(4Z,7Z,10Z,13Z,16Z)/14:1(9Z)/20:5(5Z,8Z,11Z,14Z,17Z))
Species: Homo sapiens
Database: Harmonizome dataset HMDB Metabolites of Enzymes
Link: http://www.hmdb.ca/metabolites/HMDB54969
Set type: metabolite
Association: protein-metabolite associations by manual literature curation
Measurement: association by literature curation

Genes (34):
- LIPE (lipase E, hormone sensitive type)
- P4HB (prolyl 4-hydroxylase subunit beta)
- SLC27A1 (solute carrier family 27 member 1)
- PNPLA3 (patatin like domain 3, 1-acylglycerol-3-phosphate O-acyltransferase)
- CETP (cholesteryl ester transfer protein)
- PNLIP (pancreatic lipase)
- APOC3 (apolipoprotein C3)
- PNPLA4 (patatin like domain 4, phospholipase and triacylglycerol lipase)
- LIPC (lipase C, hepatic type)
- MOGAT2 (monoacylglycerol O-acyltransferase 2)
- APOE (apolipoprotein E)
- MOGAT1 (monoacylglycerol O-acyltransferase 1)
- DGAT1 (diacylglycerol O-acyltransferase 1)
- LIPA (lipase A, lysosomal acid type)
- APOA1 (apolipoprotein A1)
- PNLIPRP2 (pancreatic lipase related protein 2 (gene/pseudogene))
- CD36 (CD36 molecule (CD36 blood group))
- LPL (lipoprotein lipase)
- MGLL (monoglyceride lipase)
- CES1 (carboxylesterase 1)
- LIPF (lipase F, gastric type)
- APOA5 (apolipoprotein A5)
- PNLIPRP1 (pancreatic lipase related protein 1)
- LIPG (lipase G, endothelial type)
- CPT1A (carnitine palmitoyltransferase 1A)
- APOB (apolipoprotein B)
- PLB1 (phospholipase B1)
- APOA4 (apolipoprotein A4)
- CPT2 (carnitine palmitoyltransferase 2)
- DGAT2 (diacylglycerol O-acyltransferase 2)
- CEL (carboxyl ester lipase)
- CPT1B (carnitine palmitoyltransferase 1B)
- MOGAT3 (monoacylglycerol O-acyltransferase 3)
- MTTP (microsomal triglyceride transfer protein)
